# nervous system development

Organism: Canis lupus familiaris
Source: Gene Ontology annotations
Aspect: biological process
Further genes annotated only to more specific terms: 877
Evidence codes: IBA biological aspect of ancestor; IEA electronic annotation; ISS sequence or structural similarity

The process whose specific outcome is the progression of nervous tissue over time, from its formation to its mature state.

Genes annotated directly (3):
- CLN8 (CLN8 transmembrane ER and ERGIC protein): involved in, ISS; IBA; IEA
- RBFOX1 (RNA binding fox-1 homolog 1): involved in, IEA; IBA
- TPP1 (tripeptidyl peptidase 1): involved in, IEA; ISS PMID:14609438

Genes annotated directly: involved in, IEA (76):
ALK, ANKLE2, APLP1, ASCL1, ATXN1, ATXN10, AXL, BOC, BRINP2, BRINP3, CD9, CELSR1, CELSR2, CER1, CNTN4, DNER, DPF1, DPF2, DPF3, DSCAML1, ECT2, EFNB3, EP400, EPHB2, GFRA2,
GLRB, IFT122, LRP4, LRP6, LRP8, MAP1B, MAP1S, MYLIP, NBL1, NDUFV2, NEUROD2, NEUROD4, NEUROD6, NLGN1, NR2E1, NRG1, NRG2, NRG3, NRN1, NRN1L, NRSN2, NRTN, NUMBL, OTOG, PAFAH1B1,
PMP22, POU3F2, PROP1, PROX2, PRPS1, RBFOX2, RBFOX3, RET, ROBO3, SDHA, SEMA5A, SLIT1, SOX11, SOX4, SRRM4, TBC1D23, TEAD2, TMEM223, TYRO3, UGT8, UNC119, UNC119B, UTP11, VLDLR, WDPCP,
ZMYND8

Genes annotated directly: involved in, IBA; IEA (22):
- ACTL6B (actin like 6B)
- AGRN (agrin)
- APC (APC regulator of WNT signaling pathway)
- APC2 (APC regulator of WNT signaling pathway 2)
- C3orf70
- CABLES1 (Cdk5 and Abl enzyme substrate 1)
- CDON (cell adhesion associated, oncogene regulated)
- CNTNAP4 (contactin associated protein family member 4)
- CTF1 (cardiotrophin 1)
- FN1 (fibronectin 1)
- GFRA1 (GDNF family receptor alpha 1)
- GFRA4 (GDNF family receptor alpha 4)
- GFRAL (GDNF family receptor alpha like)
- INTU (inturned planar cell polarity protein)
- LRP5 (LDL receptor related protein 5)
- MERTK (MER proto-oncogene, tyrosine kinase)
- MST1R (macrophage stimulating 1 receptor)
- NAV1 (neuron navigator 1)
- NAV2 (neuron navigator 2)
- NAV3 (neuron navigator 3)
- NRSN1 (neurensin 1)
- PPT1 (palmitoyl-protein thioesterase 1)

Genes annotated directly: involved in, IBA (36):
A0A8I3NEV4 A0A8I3P1G5 ACVR1B ARHGAP4 CNTNAP2 CNTNAP3 CNTNAP5 CSPG4 DLG3 IGF2BP1 IGF2BP3 KCTD12 KCTD16 KCTD21 KCTD8 LAMA4 LDB2 MDGA2 NOVA1 NR2F6 NRXN2 NRXN3 PAX3 PAX5 PAX7
PAX8 PTPRF RXRB SRGAP1 SRGAP2 SRGAP3 TFAP2B TGFBR2 TNR USP20 ZC4H2

Identifier: GO:0007399
Parent terms: is a system development; is a animal gross anatomical part developmental process
Child terms with annotated genes: ensheathment of neurons (47); synapse assembly (62); central nervous system development (345); peripheral nervous system development (20); notochord formation (1); nerve development (35); neural tube development (28); neurogenesis (695); autonomic nervous system development (25); synapse maturation (9); ganglion development (8)
